GO term: pattern specification involved in metanephros development
Species: Sus scrofa
Database: Gene Ontology annotations
Description: Any developmental process that results in the creation of defined areas or spaces within the metanephros to which cells respond and eventually are instructed to differentiate.
Identifier: GO:0072268
Synonyms: metanephros pattern specification
Parent terms: is a pattern specification process; part of metanephros development
Child terms with annotated genes: metanephric capsule specification (1); proximal/distal pattern formation involved in metanephric nephron development (2)
Aspect: biological process
Evidence codes: IEA electronic annotation

Genes annotated directly (2):
- FOXD1 (forkhead box D1): involved in, IEA
- OSR1 (odd-skipped related transcription factor 1): involved in, IEA

Further genes annotated to more specific terms (2):
- IRX2 (iroquois homeobox 2)
- IRX1 (iroquois homeobox 1)
